GO term: positive regulation of mesenchymal stem cell proliferation
Species: Gallus gallus
Database: Gene Ontology annotations
Description: Any process that activates or increases the frequency, rate or extent of mesenchymal stem cell proliferation.
Identifier: GO:1902462
Synonyms: positive regulation of MSC proliferation; up regulation of mesenchymal stem cell proliferation; up regulation of MSC proliferation; up-regulation of mesenchymal stem cell proliferation; up-regulation of MSC proliferation; upregulation of mesenchymal stem cell proliferation
Parent terms: is a regulation of mesenchymal stem cell proliferation; is a positive regulation of stem cell proliferation
Regulates: positively regulates mesenchymal stem cell proliferation
Aspect: biological process
Evidence codes: IEA electronic annotation

Genes annotated directly (2):
- FERMT2 (fermitin family member 2): involved in, IEA
- VEGFC (vascular endothelial growth factor C): involved in, IEA
